# sorting

Organism: Homo sapiens
Source: Harmonizome dataset GeneRIF Biological Term Annotations
Set type: biological term
Association: gene-biological term associations from literature-supported statements describing functions of genes
Measurement: association by literature curation

Genes (280):
ABCA1, ABCB11, ABCB9, ABCC11, ABCC2, ACAP1, ADAMTS13, ADRB2, AJAP1, AKTIP, ALPI, AMBP, ANO1, ANO6, AP1G2, AP2M1, AP3M1, AP5B1, APP, AQP2, AREG, ARFGEF1, ARFGEF2, ARHGEF26, ARRB1,
ARRB2, ARSL, ATP1A1, ATP1B1, ATP2C1, ATP7A, BACE1, BDNF, BEST1, BIN1, BLTP3B, CALCR, CALCRL, CAPN7, CASK, CASP2, CASR, CBL, CCDC88A, CCDC91, CCZ1, CD36, CD74, CDH1, CDH2,
CEP55, CFL1, CHCHD4, CHGA, CHMP2A, CHMP3, CHMP7, CHST10, CLCN6, CLINT1, CLN3, CLN5, CLTC, CLTCL1, COPS5, CR2, CSF3R, CST7, CTSC, CTSD, CTSS, CXCL8, CXCR2, CXCR4, DCTN1,
DENND5A, DLG1, DNAH12, DNAJB2, DNAJC13, DNM2, DRD2, DRD3, DSTN, DTNBP1, DTX3L, EDNRA, EGFR, EPN1, EPS15, ERVW-1, F2R, F8, FAS, FASLG, FCGR2A, FCGR2B, FCGRT, FGFR1, FLNA,
FLOT2, FOLH1, FUT3, GABARAP, GAK, GAST, GBF1, GGA1, GGA2, GGA3, GLRA1, GLRA3, GNPTAB, GOPC, GORASP1, GORASP2, GPM6A, GPR143, GPRASP1, GRB2, GRK2, GRK5, HGS, HLA-B, HNRNPA2B1,
HOOK1, HSP90AA1, HSPA8, HTR2B, HTR2C, HTT, IGF2R, IL18RAP, IL2RB, IL6ST, ITCH, ITGA4, ITGA6, KPNA2, KPNB1, KRIT1, LAMP1, LAMP2, LAT, LCK, LDLR, LDLRAP1, LGALS8, LGI1, LHCGR,
LMAN1, LRP8, LRSAM1, M6PR, MAL, MAP1LC3A, MCFD2, MEX3B, MYD88, MYO10, MYO1B, NEDD4, NEDD4L, NEWENTRY, NOD2, OLR1, OPRM1, P2RY12, PACS1, PACS2, PCSK1, PCSK9, PDCD6IP, PDGFRB, PDZK1,
PI4K2A, PICALM, PIKFYVE, PLA2G1B, PLEKHM1, PMEL, PTPN1, PTPN23, RAB11FIP1, RAB1A, RAB22A, RAB29, RAB5A, RAB7A, RBL1, RELN, RHOB, RNF115, RNF126, SCAMP3, SCARB2, SCYL2, SDC1, SELP, SFTPC,
SH3KBP1, SH3RF1, SLC12A3, SLC23A1, SLC23A2, SLC2A9, SLC39A1, SLC6A1, SLC6A4, SLC9A3, SLC9A5, SNAP91, SNCA, SNF8, SNX1, SNX10, SNX11, SNX12, SNX16, SNX17, SNX18, SNX2, SNX20, SNX21, SNX27,
SNX3, SNX33, SNX4, SNX5, SNX9, SORL1, SORT1, SOX2, SPG11, SRC, SSTR5, STAB1, STAM2, STAMBP, SYP, TACC3, TBK1, TERT, TFRC, THBD, TICAM2, TIRAP, TLR1, TLR2, TLR6,
TNFRSF10A, TNFRSF10B, TOLLIP, TRAK1, TSG101, UBE4B, USP20, USP33, USP8, VAMP2, VAMP4, VAMP7, VCP, VDR, VPS25, VPS28, VPS33A, VPS33B, VPS35, VPS36, VPS37A, VPS37C, VPS4A, VPS4B, VWF,
WASHC1, WASHC2C, WWP2, YWHAQ, ZFYVE26
